Set: GOBP_CELL_CELL_ADHESION_INVOLVED_IN_GASTRULATION
Species: Homo sapiens
Database: MSigDB 2026.2.Hs, GO biological process
Description: cell-cell adhesion involved in gastrulation
Exact source: GO:0070586

Members (10):
WNK1, MAPK7, APOA1, MYADM, ADIPOQ, KLF4, IL1RN, MIR221, IL10, MAP2K5
